Gene set: p53-dependent
Species: Homo sapiens
Database: Harmonizome dataset Phosphosite Textmining Biological Term Annotations
Set type: biological term
Association: protein-biological term associations by occurrence of biological term in abstracts of publications describing phosphosite on protein
Measurement: association by text-mining

Genes (65):
- ZNHIT1 (zinc finger HIT-type containing 1)
- RAD17 (RAD17 checkpoint clamp loader component)
- MTOR (mechanistic target of rapamycin kinase)
- SHC1 (SHC adaptor protein 1)
- ATM (ATM serine/threonine kinase)
- TRIM28 (tripartite motif containing 28)
- CREB1 (cAMP responsive element binding protein 1)
- JUN (Jun proto-oncogene, AP-1 transcription factor subunit)
- PTEN (phosphatase and tensin homolog)
- BCL2 (BCL2 apoptosis regulator)
- MDM2 (MDM2 proto-oncogene)
- CFL1 (cofilin 1)
- NFKBIA (NFKB inhibitor alpha)
- H3C1 (H3 clustered histone 1)
- KAT6A (lysine acetyltransferase 6A)
- AGAP2 (ArfGAP with GTPase domain, ankyrin repeat and PH domain 2)
- EIF4EBP1 (eukaryotic translation initiation factor 4E binding protein 1)
- EIF4E (eukaryotic translation initiation factor 4E)
- CDK1 (cyclin dependent kinase 1)
- NBN (nibrin)
- STK11 (serine/threonine kinase 11)
- EGFR (epidermal growth factor receptor)
- HTT (huntingtin)
- VRK1 (VRK serine/threonine kinase 1)
- DCLRE1C (DNA cross-link repair 1C)
- MAPK1 (mitogen-activated protein kinase 1)
- H2AX (H2A.X variant histone)
- CDKN2A (cyclin dependent kinase inhibitor 2A)
- PML (PML nuclear body scaffold)
- CHEK2 (checkpoint kinase 2)
- ACACA (acetyl-CoA carboxylase alpha)
- PPP1R13L (protein phosphatase 1 regulatory subunit 13 like)
- STAT3 (signal transducer and activator of transcription 3)
- PRKAA1 (protein kinase AMP-activated catalytic subunit alpha 1)
- BBC3 (BCL2 binding component 3)
- MKNK1 (MAPK interacting serine/threonine kinase 1)
- ATF2 (activating transcription factor 2)
- GSK3B (glycogen synthase kinase 3 beta)
- ABL1 (ABL proto-oncogene 1, non-receptor tyrosine kinase)
- SMC1A (structural maintenance of chromosomes 1A)
- SRC (SRC proto-oncogene, non-receptor tyrosine kinase)
- TP53 (tumor protein p53)
- PDPK1 (3-phosphoinositide dependent protein kinase 1)
- PRKAA2 (protein kinase AMP-activated catalytic subunit alpha 2)
- MCM7 (minichromosome maintenance complex component 7)
- MAPK3 (mitogen-activated protein kinase 3)
- AKT1 (AKT serine/threonine kinase 1)
- IKBKB (inhibitor of nuclear factor kappa B kinase subunit beta)
- CHUK (component of inhibitor of nuclear factor kappa B kinase complex)
- MAPK8 (mitogen-activated protein kinase 8)
- CDC25C (cell division cycle 25C)
- TP73 (tumor protein p73)
- RELA (RELA proto-oncogene, NF-kB subunit)
- CHEK1 (checkpoint kinase 1)
- PRKDC (protein kinase, DNA-activated, catalytic subunit)
- ELK1 (ETS transcription factor ELK1)
- USP7 (ubiquitin specific peptidase 7)
- MAPK14 (mitogen-activated protein kinase 14)
- RPS6KB1 (ribosomal protein S6 kinase B1)
- CAV1 (caveolin 1)
- GSK3A (glycogen synthase kinase 3 alpha)
- H1-2 (H1.2 linker histone, cluster member)
- RB1 (RB transcriptional corepressor 1)
- FOXO1 (forkhead box O1)
- PRKCA (protein kinase C alpha)
